Relations of Homo sapiens XXYLT1 in MSigDB transcription factor motif sets, through Pathway Commons

XXYLT1 has its expression controlled by SP1.